Organism: Mus musculus
Source: Alliance of Genome Resources curated wild-type expression
Aspect: anatomical structure
Further genes annotated only to more specific terms: 764

Genes expressed here (16):
- Fn1 (fibronectin 1): (TS10, immunohistochemistry) PMID:26845241
- Ccdc134 (coiled-coil domain containing 134): (TS09, immunohistochemistry) PMID:29115376
- Arid1a (AT-rich interaction domain 1A): (TS11, RNA in situ) PMID:21647563
- Spry4 (sprouty RTK signaling antagonist 4): (TS09, knock-in reporter) PMID:29964027
- Itga5 (integrin alpha 5 (fibronectin receptor alpha)): (TS12, immunohistochemistry) PMID:26845241
- Nr6a1 (nuclear receptor subfamily 6, group A, member 1): (TS11, RNA in situ) PMID:9323461
- Emb (embigin): (TS09, RNA in situ) PMID:9639355; (TS11, RNA in situ) PMID:9639355; 1 more
- Bmp4 (bone morphogenetic protein 4): (TS22, knock-in reporter) PMID:10457010; (TS25, knock-in reporter) PMID:10457010
- Bmpr1b (bone morphogenetic protein receptor, type 1B): (TS11, RNA in situ) PMID:19393343
- Epor (erythropoietin receptor): (TS10, immunohistochemistry)
- Hdac1 (histone deacetylase 1): (TS11, immunohistochemistry) PMID:12032080
- Gata4 (GATA binding protein 4): (TS13, RNA in situ) PMID:12645927
- Foxa2 (forkhead box A2): (TS12, immunohistochemistry) PMID:9493826; (TS20, RT-PCR) PMID:8287471
- Bsg (basigin): (TS09, RNA in situ) PMID:9639355; (TS11, RNA in situ) PMID:9639355; 1 more
- Nkx1-2 (NK1 homeobox 2): (TS11, knock-in reporter) PMID:30201686
- Nkx6-2 (NK6 homeobox 2): (TS13, knock-in reporter) PMID:16297379

Structure: endoderm
Identifier: EMAPA:35986
Parent terms: is a germ layer
Child terms with annotated genes: primitive endoderm (224); extraembryonic endoderm (349); embryo endoderm (455)
